Organism: Homo sapiens
Source: Enrichr library PFOCR Pathways 2023
Set type: genes read from a pathway figure of a published paper
Resource: https://pfocr.wikipathways.org/

Genes (29):
ACP1, APC, ARF6, BAD, CAD, CAV1, CD55, CD55B, CDCA2, CDH1, CFL1, DNM2, EGF, EGFR, ELF4, FYN, GRB2, LRP1, MMP2, MTOR, NME1, PAIP1, PLP2, RHO, RPS6,
SRC, TIMP1, TIMP2, TP53

Gene set: PMC7263378 F4
Study: PMC7263378
